Disease: Tumor Predisposition Syndrome
Species: Rattus norvegicus
Database: Rat Genome Database disease ontology annotations
Identifier: DOID:9001329
Synonyms: TPDS
Parent terms: is a disease of cellular proliferation; is a syndrome; is a Genetic Predisposition to Disease
Child terms with annotated genes: mosaic variegated aneuploidy syndrome 7 with inflammation and tumor predisposition (1); rhabdoid tumor predisposition syndrome (2); Li-Fraumeni syndrome 2 (1); Tumor Predisposition Syndrome 2 (1); Tumor Predisposition Syndrome 1 (1)
Evidence codes: ISO sequence orthology

Genes annotated directly (1):
- Atm (ATM serine/threonine kinase): ISO from ClinVar PMID:10873394

Further genes annotated to more specific terms (6):
- Smarcb1 (SWI/SNF related BAF chromatin remodeling complex subunit B1)
- Mbd4 (methyl-CpG binding domain 4 DNA glycosylase)
- Mad1l1 (mitotic arrest deficient 1 like 1)
- Chek2 (checkpoint kinase 2)
- Smarca4 (SWI/SNF related BAF chromatin remodeling complex subunit ATPase 4)
- Bap1 (BRCA1 associated deubiquitinase 1)
